Primary familial and congenital erythrocytosis
Homo sapiens, Orphanet rare diseases and associated genes

Primary familial polycythemia is an inherited hematological disorder resulting from mutations in the erythropoietin (EPO) receptor and is characterized by an elevated absolute red blood cell mass caused by uncontrolled red blood cell production in the presence of low EPO levels.

Identifier: ORPHA:90042
Parent terms: is a Genetic polycythemia; is a Polycythemia

Associated genes (1):
- EPOR (erythropoietin receptor): disease-causing germline mutation(s), PMID:9359528 PMID:9192789
